Compound: BISPHOSPHONATES
Species: Homo sapiens
Database: DGIdb

Targets (5):
- ALPP (alkaline phosphatase, placental): NCI
- FGF2 (fibroblast growth factor 2): NCI
- GAPDH (glyceraldehyde-3-phosphate dehydrogenase): NCI
- MAPK1 (mitogen-activated protein kinase 1): NCI
- PLAU (plasminogen activator, urokinase): NCI
